Phenotype: growth in exponential phase: decreased
Species: Saccharomyces cerevisiae S288C
Database: Saccharomyces Genome Database phenotype annotations
Description: Growth in liquid culture during the exponential phase.

Genes whose perturbation gives this phenotype (26):
- VAC7 (Vac7p): reduction of function, classical genetics, mutant cells have a doubling time of 2.5 hours in rich medium at 30°C compared to 1.6 hours for wt c PMID:9372916; reduction of function, classical genetics, mutant cells have a doubling time of 170 minutes compared to 134 minutes for the wt control PMID:8929562
- FBA1 (fructose-bisphosphate aldolase FBA1): reduction of function, classical genetics, growth on glucose (YEP medium plus alcohol and glucose), inositol requiring strain background PMID:6384192
- ATP15 (F1F0 ATP synthase subunit epsilon): overexpression, classical genetics, decreased growth rate with reduced biomass PMID:37919660
- PIB2 (Pib2p): null, classical genetics, YMM | L-leucine (3mM), decreased growth in YMM medium supplement with leucine as nitrogen source PMID:29698392
- SNR57 (ncRNA): null, classical genetics, SD medium (basal medium), 20% increased generation time; High resolution growth curve PMID:18256246
- PTC2 (type 2C protein phosphatase PTC2): overexpression, classical genetics, overexpression of PTC2 inhibits cell growth; catalytically inactive variants with mutations in the m PMID:9528768
- OST1 (dolichyl-diphosphooligosaccharide--protein glycotransferase subunit OST1): conditional, classical genetics, elevated temperature (37°C), cells arrest growth after 1-4 divisions PMID:7860628
- LEU4 (2-isopropylmalate synthase LEU4): activation, heterozygous diploid, permissive temperature (15°C), reduced rate of growth at brewing temperature relative to the wt diploid control in medium lacking l PMID:35315123
- YTM1 (Ytm1p): conditional, classical genetics, permissive temperature (25°C) PMID:16287855
- SMI1 (Smi1p): null, classical genetics, glucose (20%) PMID:34105981
- SPP381 (U4/U6-U5 snRNP complex subunit SPP381): null, classical genetics, generation time was seven times that of wild-type PMID:9858581
- NUP116 (FG-nucleoporin NUP116): null, classical genetics, severe growth defect with doubling times ~ 2.5 times longer than wt PMID:1385442
- ORC6 (origin recognition complex subunit 6): repressible, classical genetics PMID:17053779
- SCR1 (ncRNA): null, classical genetics, growth rates are 4 times slower than wt cells PMID:1655273
- ZNG1 (GTP-dependent zinc transferase): null, classical genetics, YPD | EDTA (450μM), growth defect in YPD containing EDTA which results in zinc depletion; supplementation with 150 μM zi PMID:35584675; null, classical genetics, low zinc, growth defect in low-zinc medium that can be rescued with 30 μM zinc; defect is further exacerbated  PMID:35584675
- MPS1 (serine/threonine/tyrosine protein kinase MPS1): conditional, classical genetics, severe growth defect PMID:15668173
- URB1 (Urb1p): reduction of function, classical genetics, doubling time of 4 hours in rich media at 30 deg C, and 5 hours at 37 deg C PMID:15208443
- AFT1 (DNA-binding transcription factor AFT1): null, classical genetics, iron-deprived, fail to grow during iron deprivation; growth defect corrected by iron supplementation PMID:7720713
- CYS3 (cystathionine gamma-lyase CYS3): null, classical genetics, slow growth; 3-fold PMID:8144453
- TOP2 (DNA topoisomerase 2): overexpression, classical genetics, low baseline expression modestly inhibits growth and to a greater extent when overexpressed; strain  PMID:42679034
- LHS1 (Hsp70 family chaperone LHS1): null, classical genetics, glucose (20%) PMID:34105981
- TRM7 (tRNA methyltransferase TRM7): null, classical genetics PMID:32053677
- SOD1 (superoxide dismutase SOD1): reduction of function, classical genetics PMID:27656112
- NRD1 (Nrd1 complex RNA-binding subunit): reduction of function, classical genetics, 30 deg C in liquid synthetic complete (SC) media; doubling time is 254 min., compared with 151 min.  PMID:21709022
- DMA2 (ubiquitin-conjugating protein DMA2): overexpression, classical genetics, doubling time increased from 2.5 to 4.2 hours PMID:18202552
- ZNF1 (DNA-binding domain containing protein): null, classical genetics, glucose (20%) PMID:34105981
